primitive hemopoiesis (GO:0060215)
Danio rerio, FishEnrichr library GO Biological Process 2018

Set type: genes annotated to a Gene Ontology biological process

Genes (51):
epc2, mta3, scube1, rps24, kdm6bb, numbl, meis1b, foxo3b, hoxd4a, smarca1, actr2b, prdm12b, ptpn9a, smyd5, etsrp, gfi1aa, ash2l, jak2a, smad3a, enpp2, dhx8, sox17, tet2, tal1, tmem88a,
etv5a, hdac9b, clocka, gata1a, prdm15, cebpa, cicb, phf8, kat8, tspo, numb, nop10, gata2a, chd7, trim33, ndr1, npas4l, bmi1a, aggf1, kat5a, snrkb, trim2a, ncoa2, csrnp1a, eaf1,
lpar1
